PMC9468827-Table1.XLSX-GSE45161-GSE45161-R-down
Homo sapiens, Enrichr library Rummagene signatures

Study: PMC9468827, GSE45161
Set type: gene sets mined from supplementary tables of open-access papers
Resource: https://rummagene.com/

Labelled down (561):
ABCA3, ABCA5, ABCA8, ABCC10, ABCC5, ABHD6, ACSL3, ACTC1, ACYP1, ADAMTS18, ADGRA1, ADGRB2, ADGRB3, ADRB1, AGO3, AHSA1, AIF1, ALG13, ALG6, ALMS1, ANKRD27, APCDD1, ARC, ARHGEF25, ARMCX3,
ASCL1, ASNS, ASPHD1, ASPNAT, ASRGL1, ASTN2, ATL2, ATOH7, ATP1A2, ATP5PF, ATP7B, ATXN2, ATXN7L3, BASP1, BBS9, BCAR3, BCL11A, BEND6, BEX1, BEX2, BMAL1, BMP7, BRD3, BRD8, BRINP3,
BRPF1, C1QTNF4, C2CD2L, CACNG2, CACNG3, CACNG8, CAD, CALM2, CALY, CAMK2N1, CAMK2N2, CAMTA1, CAMTA2, CAND2, CARNMT1, CBX6, CCDC112, CCS, CDH10, CDH8, CDK5R1, CDO1, CELF4, CELSR3, CENPM,
CEP83, CFDP1, CHCHD10, CHGB, CHORDC1, CHST7, CITED2, CLEC12A, CLIP2, CLK2, CMKLR2, CMTM7, CNNM4, CNPY1, CNTNAP1, CORO1A, CPE, CPEB4, CPNE4, CPS1, CREB3L4, CSAD, CSGALNACT1, CSNK2A2, CTTNBP2,
CYP2R1, CYTL1, DALRD3, DARS2, DENND4B, DLC1, DLG2, DLGAP1, DLGAP3, DLX1, DMTF1, DMXL2, DNAJB2, DNMT1, DRAXIN, DROSHA, DSCC1, DYNLL1, DYNLL2, EED, EFNA3, EIF2B4, EIF4A2, ELAVL2, ELP1,
EN1, EN2, ENHO, ENOX1, EPC2, EPHB6, EVL, F12, FAHD2A, FAHD2B, FAM234B, FANCG, FBXL20, FBXO33, FBXW7, FGF13, FGF14, FHIP1B, FKBP4, FNBP1L, FOXA1, FOXC1, FOXO1, FOXS1, FRAS1,
FXR2, FZD2, GABRB1, GALNTL5, GATAD2B, GDAP1L1, GEMIN5, GJA1, GKAP1, GLB1L2, GLT8D1, GPR158, GPRC5C, GRIA2, GRIA3, GSX1, GTF2H4, H2AC4, H2AC8, H2BC1, H2BC5, H4C1, H4C11, H4C12, H4C13,
H4C14, H4C15, H4C16, H4C2, H4C3, H4C4, H4C5, H4C6, H4C8, H4C9, HBE1, HEATR3, HECTD4, HIBCH, HOMER1, HOXB4, HSD17B6, HSPA1B, IARS1, IER5L, IGDCC4, IMMP1L, INTS4, INTS6, INTS8,
INVS, IRS1, ITGBL1, JUN, KBTBD7, KCNA1, KCNA3, KCNK12, KCNN2, KCTD1, KHDC1, KHDC1L, KHDC4, KHDRBS3, KIAA1549, KIF5A, KLHDC9, KPNA2, KPNB1, LARS2, LAYN, LDB2, LGI1, LGR6, LHX8,
LINGO1, LMAN2L, LMTK1, LNX2, LRP11, LRP4, LRRC4, LRRC4C, LRRCC1, LRRN1, LRRN2, LRRN3, LRRTM1, LTA4H, LUC7L3, LY6H, MAB21L2, MAGEH1, MAN1C1, MANEAL, MAOB, MAPK12, MAPT, MBD6, MBNL2,
MED12, MED25, MEN1, MEOX2, MEST, METTL1, METTL3, MGP, MIB2, MID1IP1, MIER2, MINK1, MMP2, MNT, MNX1, MPPED2, MRM1, MSL1, MTTP, MUS81, MYH10, MYH7, MYLIP, MYO10, MYT1L,
NAPEPLD, NARS1, NBEA, NCAN, NCAPD3, NCAPG, NCKIPSD, NDP, NDRG1, NEFH, NEFL, NEFM, NEK4, NELL2, NEUROD6, NFIX, NGLY1, NHS, NICN1, NISCH, NIT1, NKRF, NKX3-2, NMU, NPTX1,
NPTXR, NPW, NR1D1, NR4A2, NRBP2, NRXN2, NSF, NUDT10, NUDT11, NUDT16L1, NUP88, NXF1, NXN, NXPH1, OLFM1, OMA1, OMG, OSCP1, P2RX5, P3H4, PACC1, PACSIN3, PAK3, PAN2, PANK1,
PASK, PBX1, PCDH10, PCDH19, PCDH8, PCK2, PCLO, PCOLCE2, PCSK5, PDCL2, PDGFA, PELI2, PEX6, PFAS, PHACTR1, PHGDH, PHYHIPL, PIGF, PIK3C2B, PIR, PITX2, PLCB4, PLCL2, PLEKHH1, PLK2,
PLP1, PLPPR4, PMS1, PODXL2, POLB, POLR1A, POLR3D, POMGNT2, POMT1, PORCN, PP2D1, PPFIBP2, PPID, PPIL6, PPM1E, PPME1, PPP2R2B, PREB, PRKAR2B, PRPF8, PTEN, PTPRD, PTPRZ1, PURA, PURG,
PVALB, PXDN, PXMP2, PYCR1, QTGAL, R3HDM2, RAB33A, RAG2, RAI14, RALGAPA1, RALGPS2, RAP1GAP, RASEF, RASGRP1, RBFOX1, RBM10, RBM4B, RBM5, RCBTB2, RECK, RETREG1, RIMS2, RIPPLY2, RNF130, RNF20,
RNF208, RNF44, RORA, RPGRIP1L, RPL5, RPRD2, RSAD1, RSPH4A, RSRP1, RUBCNL, SALL2, SCAP, SCG3, SCML2, SCN1B, SCRIB, SDAD1, SEMA4C, SERPINE2, SERPINI1, SEZ6L2, SF3B3, SH3RF3, SHANK3, SHD,
SHPRH, SIN3B, SIRT5, SIX3, SLC16A6, SLC1A3, SLC22A14, SLC24A3, SLC2A10, SLC32A1, SLC35A1, SLC35B3, SLC35E2A, SLC35E2B, SLC35F1, SLC47A1, SLC47A2, SLCO4C1, SMAD7, SMARCC2, SNAP25, SNORC, SNRNP200, SORL1, SOX8,
SPAG5, SPEM2, SPG7, SPIN4, SPRY4, SRBD1, SREBF1, SRGAP3, SRSF7, SSBP3, ST3GAL6, STAMBPL1, STARD10, STEAP1, STEAP1B, STK39, STMN2, STMN3, STRBP, STXBP1, SUGP2, SYBU, SYNGR3, TAC1, TAOK3,
TBC1D32, TBR1, TC2N, TEKT4, TENM2, THAP2, THRA, THSD7A, TJP2, TM7SF3, TMCO6, TMEFF2, TMEM116, TMEM145, TMEM256, TMEM79, TMOD2, TNNT2, TOP2B, TOX3, TP53BP1, TPM2, TPSAB1, TPSB2, TPST2,
TPT1, TPT1P8, TRAPPC12, TRIM28, TRNT1, TRO, TTC7B, TTC9B, TTI1, TTR, TUBA3C, TUBA3D, TUBA4A, TUBE1, TUSC3, TXLNB, UBP1, UBQLN2, UHRF2, UNC5A, UNC79, UPF3B, UTF1, VAMP2, VCAN,
VLDLR, VPS16, VPS52, VSNL1, WDR12, WDR77, WDSUB1, WDTC1, WSCD1, XYLT1, YARS1, YEATS2, YPEL3, ZBTB18, ZCCHC8, ZDHHC16, ZEB2, ZFC3H1, ZFP14, ZFP41, ZFP69, ZFPM2, ZIC1, ZNF136, ZNF142,
ZNF239, ZNF248, ZNF333, ZNF423, ZNF462, ZNF691, ZNF692, ZNF706, ZNF746, ZNF827, ZSCAN26
